UMP salvage
Caenorhabditis elegans, Gene Ontology annotations

Any process which produces UMP, uridine monophosphate, from derivatives of it (e.g. cytidine, uridine, cytosine) without de novo synthesis.

Identifier: GO:0044206
Synonyms: UMP biosynthesis via nucleoside salvage pathway; UMP biosynthetic process via nucleoside salvage pathway
Parent terms: is a UMP biosynthetic process; is a pyrimidine ribonucleotide salvage
Aspect: biological process
Evidence codes: IEA electronic annotation

Genes annotated directly: involved in, IEA (4):
- F19B6.1 (Phosphoribosyltransferase domain-containing protein;Uridine kinase)
- B0001.4 (putative uridine-cytidine kinase;uridine/cytidine kinase)
- R12E2.11 (Orotate phosphoribosyltransferase)
- upp-1 (Uridine and thymidine phosphorylase)
